transcription coactivator activity (GO:0003713)
Caenorhabditis elegans, WormEnrichr library GO Molecular Function AutoRIF Predicted zscore

Set type: genes predicted for the term from their co-expression with genes already linked to it

Genes (200):
afd-1, ags-3, ain-1, ajm-1, alg-1, apb-1, apl-1, arrd-25, asd-2, atf-6, attf-4, bam-2, baz-2, bed-2, C02B10.3, C05A9.2, C05E11.3, C06A6.2, C06B8.7, C16H3.3, C17H11.6, casc-3, cec-1, ced-11, ceh-20,
ceh-6, cey-1, chd-7, cnt-2, cst-1, cwn-2, daf-19, daf-3, dct-1, ddr-2, dep-1, dgn-1, dhcr-7, din-1, dip-2, dlg-1, dmd-7, dpy-21, dpy-27, dsh-1, dys-1, ebax-1, EEED8.2, egl-27, egl-30,
egl-44, elt-3, elt-6, epc-1, epn-1, exc-4, F09C8.2, F10G8.8, F11D5.1, F13C5.2, F14B4.1, F18C5.10, F20C5.6, F26F12.3, F33E2.5, F33G12.6, F35D2.3, F46H5.4, F52G3.1, F53B3.5, F57A8.1, F57G12.1, F59C12.3, faxc-1, fbxc-51,
flcn-1, frm-2, frm-7, ftt-2, gei-4, gldi-4, gmeb-1, grdn-1, ham-2, hlb-1, hlh-30, hmg-1.1, hpk-1, hrpa-2, igcm-3, ina-1, irx-1, jmjd-3.1, K04B12.2, K09F5.6, K10C3.4, kal-1, kin-20, ldb-1, let-19,
let-526, let-60, let-607, lgl-1, lin-17, lin-59, lin-66, lit-1, lrch-1, lron-11, M01B2.10, M03D4.4, madd-2, magu-2, mec-8, mig-10, mig-13, mig-15, mig-2, mig-38, miz-1, mnp-1, myrf-2, ncam-1, ncx-3,
nhr-25, nhr-32, nhr-46, nlr-1, nra-3, nsy-1, nsy-4, pat-9, pes-4, pha-4, pkn-1, plx-2, pmk-1, pmk-3, pptr-1, pqn-53, pros-1, ptp-1, ptp-3, ptrn-1, puf-9, pxd-1, R02D5.1, R03H10.2, R04E5.8,
R148.5, rgl-1, rho-1, rig-1, sax-3, scd-1, sdn-1, sek-1, set-19, shn-1, skr-19, skr-21, sma-9, smp-1, somi-1, sox-2, spc-1, sto-1, sup-12, sup-37, syd-2, syd-9, syg-2, sym-2, T02E9.5,
T09B4.5, T19C3.4, T28F4.1, tbx-2, tlp-1, toca-1, tsp-17, ttbk-7, ttx-1, ttyh-1, unc-130, unc-6, unc-62, unc-70, unc-73, unc-83, unc-84, vab-23, vab-3, W03G11.4, W06H8.6, wrk-1, Y64G10A.7, zag-1, zfp-1
